Organism: Danio rerio
Source: ZFIN single-gene phenotypes, by affected structure or process
Aspect: zebrafish anatomy

Genes whose perturbation gives this phenotype (2):
- tshba (thyroid stimulating hormone subunit beta a): (absence of anatomical entity) tshba<ihb570/ihb570> (AB) ZDB-PUB-210828-23
- nkx3-2 (NK3 homeobox 2): (anterior region convex) nkx3-2<uu2803/uu2803>; ba2Tg (AB) ZDB-PUB-210820-6; (fused with exoccipital) nkx3-2<uu2803/uu2803>; ba2Tg (AB) ZDB-PUB-210820-6

Phenotype: basioccipital
Large median unpaired cartilage bone that contacts the exoccipital, epiotic and pterotic dorsally, and the parasphenoid anteriorly. Forms the posteroventral hind margin of the cranium, articulates with the centrum of the first vertebra. Bears a posteroventral pharyngeal process that is flattened ventrally and opposes the pharyngeal teeth of the fifth pair of ceratobranchials.
Identifier: ZFA:0000472
Parent terms: is a endochondral bone; part of occipital region; part of chondrocranium; part of neurocranium
